Organism: Mus musculus
Source: miEAA, miRWalk Pathways mature

microRNAs (6):
mmu-miR-340-5p, mmu-miR-17-5p, mmu-miR-24-3p, mmu-miR-15a-5p, mmu-miR-301b-3p, mmu-miR-181a-5p

microRNA set: P04395 Vasopressin synthesis
